# ion transmembrane transport (GO:0034220)

Organism: Caenorhabditis elegans
Source: WormEnrichr library GO Biological Process GeneRIF
Set type: genes linked to the term through PubMed papers that mention both

Genes (9):
unc-50 exc-4 tax-2 tax-4 sol-1 gcy-14 mec-4 nhx-2 glr-1
